Brachyteles hypoxanthus: curated Gene Ontology annotations
Source: UniProt-GOA
Evidence codes: ISS sequence or structural similarity

cytochrome-c oxidase activity (molecular function, GO:0004129)
- MT-CO2 (Cytochrome c oxidase subunit 2): enables, ISS; contributes to, ISS

mitochondrial inner membrane (cellular component, GO:0005743)
- MT-CO2: located in, ISS

respiratory chain complex IV (cellular component, GO:0045277)
- MT-CO2: part of, ISS
